# long-chain fatty acid catabolic process

Organism: Gallus gallus
Source: Gene Ontology annotations
Aspect: biological process
Evidence codes: IBA biological aspect of ancestor; IEA electronic annotation

The chemical reactions and pathways resulting in the breakdown of a long-chain fatty acid. A long-chain fatty acid has an aliphatic tail containing 13 to 22 carbons.

Genes annotated directly (1):
- ACADL (acyl-CoA dehydrogenase, long chain): involved in, IEA; IBA

Identifier: GO:0042758
Synonyms: long-chain fatty acid breakdown; long-chain fatty acid catabolism; long-chain fatty acid degradation
Parent terms: is a long-chain fatty acid metabolic process; is a fatty acid catabolic process
